Organism: Homo sapiens
Source: Harmonizome dataset CCLE Cell Line Gene Mutation Profiles
Set type: cell line
Association: gene-cell line associations by mutation of gene in cell line
Measurement: gene mutation by hybrid capture sequencing

Genes (78):
AAK1, ACACA, ADAM12, ADAM17, ADAM28, ADCK1, ADGRG4, ASPH, BCR, CEP43, CHD9, CLTCL1, CYP27B1, EIF2AK3, ENHO, EPHA5, EPHA6, EPHA7, ETV1, FGFR3, FLI1, FLNA, FN1, GRIA3, GUCY2C,
HERC2, HMMR, HNF1A, ILK, ITPR2, KLK7, KRAS, LAMA1, LRP1B, LRRK2, MAF, MAML3, MAP3K1, MAP3K14, MAPKAPK3, MECOM, MEN1, MLLT6, MSH3, MYLK, NCAM1, NCOA2, NCOA3, NEK11, NEK3,
NFIA, NIPBL, NPR1, PAX3, PDCD11, PDGFRA, PGGT1B, PIK3C2G, PIP4K2A, PLCG2, PMS1, PRKD1, PRKDC, PTEN, RAPGEF2, RASGRF1, RECQL4, SSU72, STRADA, TEC, TFR2, TP53, TP63, TRPS1, TTN,
TYK2, VEGFC, ZAP70

Gene list: CFPAC1
This line was derived from a pancreatic duct adenocarcinoma (liver metastasis) from a patient with cystic fibrosis. (BRENDA Tissue and Enzyme Source Ontology, BTO_0004738)
